Relations of Homo sapiens OSR2 in MSigDB transcription factor motif sets, through Pathway Commons

OSR2 has its expression controlled by CDC5L; CEBPA; ESRRA; FOXA1; FOXD1; FOXF2; GTF3A; HSF1; IRF8; LHX3; PRRX2; RFX1; VSX1.